Organism: Mus musculus
Source: Gene Ontology annotations
Aspect: biological process
Evidence codes: ISO sequence orthology

Genes annotated directly (1):
- Dnm2 (dynamin 2): involved in, ISO

GO term: positive regulation of P-type sodium:potassium-exchanging transporter activity
Any process that activates or increases the frequency, rate or extent of sodium:potassium-exchanging ATPase activity.
Identifier: GO:1903408
Synonyms: positive regulation of (Na+ + K+)-activated ATPase activity; positive regulation of (Na+ + K+)-ATPase activity; positive regulation of ATP phosphohydrolase (Na+/K+-exchanging); positive regulation of Na(+)/K(+)-ATPase activity; positive regulation of Na(+)/K(+)-exchanging ATPase activity; positive regulation of Na+,K+-ATPase activity
Parent terms: is a positive regulation of ATP-dependent activity; is a regulation of P-type sodium:potassium-exchanging transporter activity; is a positive regulation of sodium ion transmembrane transporter activity
